asphyxiating thoracic dystrophy 1
Drosophila melanogaster, Alliance of Genome Resources disease annotations

An asphyxiating thoracic dystrophy associated with variation in the region 15q13.

Identifier: DOID:0110085
Synonyms: asphyxiating thoracic chondrodystrophy; asphyxiating thoracic dysplasia; ATD1; chondroectodermal dysplasia-like syndrome; infantile thoracic dystrophy; short-rib thoracic dysplasia 1 with or without polydactyly
Parent terms: is a asphyxiating thoracic dystrophy; is a autosomal recessive disease; is a Ellis-Van Creveld syndrome
Evidence codes: IEA electronic annotation

Associated genes (1):
- rempA (reduced mechanoreceptor potential A): implicated via orthology, IEA based on Ift140 (Mmu)
